# genital tubercle surface epithelium

Organism: Mus musculus
Source: Alliance of Genome Resources curated wild-type expression
Aspect: anatomical structure

Genes expressed here (1):
- Dsc3 (desmocollin 3): (TS21, RNA in situ) PMID:20510229

Further genes annotated to more specific terms (5):
- Dbndd2 (dysbindin domain containing 2)
- Efnb2 (ephrin B2)
- Leat1 (lncRNA Efnb2 associated transcript 1)
- Foxa1 (forkhead box A1)
- Ar (androgen receptor)

Identifier: EMAPA:38147
Parent terms: is a genital tubercle epithelium
Child terms with annotated genes: genital tubercle skin of male (5); genital tubercle skin of female (2)
